Renal carcinoma antigen NY-REN-56 (PFKFB3)
Therapeutic Target Database, clinical trial target

Gene: PFKFB3
Synonyms: iPFK2; Renal carcinoma antigen NYREN56; PFKFB3; Fructose2,6bisphosphatase; 6phosphofructo2kinase/fructose2,6bisphosphatase 3; 6PF2K/Fru2,6P2ase brain/placentatype isozyme; 6PF2K/Fru2,6P2ase 3
Class: Kinase
Function: Synthesis and degradation of fructose 2,6-bisphosphate.

Drugs by highest clinical status
Phase 1: PFK-158 (inhibitor)
Investigative: 3PO
